Organism: Homo sapiens
Source: Enrichr library DisGeNET
Set type: genes associated with a disease
Resource: https://www.disgenet.org

Genes (41):
- MIF (macrophage migration inhibitory factor)
- IGF2 (insulin like growth factor 2)
- AKAP5 (A-kinase anchoring protein 5)
- COMT (catechol-O-methyltransferase)
- CHRNA7 (cholinergic receptor nicotinic alpha 7 subunit)
- GRPR (gastrin releasing peptide receptor)
- INS (insulin)
- HLA-DPB1 (major histocompatibility complex, class II, DP beta 1)
- BCL2 (BCL2 apoptosis regulator)
- APP (amyloid beta precursor protein)
- IL1B (interleukin 1 beta)
- VEGFA (vascular endothelial growth factor A)
- SLC6A3 (solute carrier family 6 member 3)
- DRD2 (dopamine receptor D2)
- LNPEP (leucyl and cystinyl aminopeptidase)
- HTR7 (5-hydroxytryptamine receptor 7)
- HRH3 (histamine receptor H3)
- MAGI2 (membrane associated guanylate kinase, WW and PDZ domain containing 2)
- AVP (arginine vasopressin)
- PSEN1 (presenilin 1)
- PRKN (parkin RBR E3 ubiquitin protein ligase)
- NQO2 (N-ribosyldihydronicotinamide:quinone dehydrogenase 2)
- GABRA5 (gamma-aminobutyric acid type A receptor subunit alpha5)
- STAT3 (signal transducer and activator of transcription 3)
- SLC17A6 (solute carrier family 17 member 6)
- ACHE (acetylcholinesterase (Yt blood group))
- SLC6A4 (solute carrier family 6 member 4)
- MAPT (microtubule associated protein tau)
- HTR1A (5-hydroxytryptamine receptor 1A)
- SIGMAR1 (sigma receptor chaperone 1)
- HTR6 (5-hydroxytryptamine receptor 6)
- SPHK2 (sphingosine kinase 2)
- PNOC (prepronociceptin)
- REL (REL proto-oncogene, NF-kB subunit)
- SLC17A7 (solute carrier family 17 member 7)
- MDK (midkine)
- NPY (neuropeptide Y)
- GIT1 (GIT ArfGAP 1)
- SYP (synaptophysin)
- KL (klotho)
- CHRM1 (cholinergic receptor muscarinic 1)

Gene set: Memory Disorder, Semantic
